SCO1 (Saccharomyces cerevisiae): relations recorded in curated interaction databases

SCO1 interacts with CCR4 (BioGRID) [PMID 29158339]; COA6 (BioGRID) [PMID 25959673]; COX17 (BioGRID) [PMID 18390903, 25918166]; COX20 (BioGRID) [PMID 27550809]; COX4 (BioGRID) [PMID 23864706]; NAB2 (BioGRID) [PMID 19840948]; SCO2 (BioGRID) [PMID 12125048]; SSA2 (IntAct) [PMID 16429126].